nucleotide biosynthetic process
Schizosaccharomyces pombe, Gene Ontology annotations

The chemical reactions and pathways resulting in the formation of nucleotides, any nucleoside that is esterified with (ortho)phosphate or an oligophosphate at any hydroxyl group on the glycose moiety; may be mono-, di- or triphosphate; this definition includes cyclic-nucleotides (nucleoside cyclic phosphates).

Identifier: GO:0009165
Synonyms: nucleotide anabolism; nucleotide biosynthesis; nucleotide formation; nucleotide synthesis
Parent terms: is a nucleotide metabolic process; is a nucleoside phosphate biosynthetic process
Child terms with annotated genes: purine nucleotide biosynthetic process (54); pyrimidine nucleotide biosynthetic process (21); cyclic nucleotide biosynthetic process (1); ribonucleotide biosynthetic process (51); 2'-deoxyribonucleotide biosynthetic process (7); diadenosine polyphosphate biosynthetic process (1); pyridine nucleotide biosynthetic process (13); nucleotide salvage (21); flavin adenine dinucleotide biosynthetic process (1)
Aspect: biological process
Evidence codes: IEA electronic annotation

Genes annotated directly: involved in, IEA (4):
- SPOM_SPAC694.03 (nicotinamide-nucleotide adenylyltransferase)
- SPOM_SPCC1620.06C (ribose-phosphate pyrophosphokinase)
- prs5 (ribose-phosphate pyrophosphokinase Prs5)
- SPOM_SPAC4A8.14 (ribose-phosphate pyrophosphokinase)

Further genes annotated to more specific terms (72):
- atp17 (F0-ATPase subunit F)
- SPOM_SPAC1805.16C (purine nucleoside phosphorylase)
- spd1 (ribonucleotide reductase (RNR) inhibitor)
- ura5 (orotate phosphoribosyltransferase Ura5)
- tim11 (F0-ATPase subunit E)
- cyr1 (adenylate cyclase)
- ade6 (phosphoribosylaminoimidazole carboxylase Ade6)
- urk1 (uridine kinase/uracil phosphoribosyltransferase)
- ade5 (phosphoribosylglycinamide formyltransferase)
- nrk1 (nicotinamide riboside kinase)
- atp6 (ATP synthase F0 subunit 6)
- ura1 (bifunctional carbamoyl-phosphate synthase/aspartate carbamoyltransferase Ura1)
- atp5 (F0-ATPase delta subunit atp5)
- ade3 (phosphoribosylformylglycinamidine synthase Ade3)
- ade2 (adenylosuccinate synthetase Ade2)
- gua2 (GMP synthase Gua2)
- atp2 (F1F0 ATP synthase subunit beta)
- yfh7 (uridine kinase)
- ura2 (dihydroorotase Ura2)
- ura3 (dihydroorotate dehydrogenase)
- SPOM_SPCC965.14C (cytosine deaminase)
- ndk1 (nucleoside diphosphate kinase Ndk1)
- atp3 (F1-ATPase gamma subunit atp3)
- adk1 (adenylate kinase Adk1)
- inh1 (ATPase inhibitor)
- tmp1 (thymidylate kinase Tmp1)
- atp14 (F1-ATPase subunit H)
- SPOM_SPAC806.06C (nicotinamide mononucleotide adenylyltransferase)
- ade8 (adenylosuccinate lyase Ade8)
- ado1 (adenosine kinase)
- SPOM_SPCC24B10.02C (NAD/NADH kinase)
- npt1 (nicotinate phosphoribosyltransferase)
- atp8 (ATP synthase F0 subunit 8)
- atp15 (F0-ATPase epsilon subunit Atp15)
- ada1 (adenosine deaminase Ada1)
- atp20 (F0-ATPase subunit G)
- urg2 (uracil phosphoribosyltransferase)
- cdc22 (ribonucleoside reductase large subunit Cdc22)
- hal3 (thymidylate synthase)
- ura6 (uridylate kinase)
- suc22 (ribonucleotide reductase small subunit Suc22)
- hpt1 (xanthine phosphoribosyltransferase)
- ade7 (phosphoribosylaminoimidazolesuccinocarboxamide synthase)
- uck2 (uracil phosphoribosyltransferase)
- SPOM_SPAC1B1.02C (NAD/NADH kinase)
- nad1 (FAD synthetase Nad1)
- dcd1 (deoxycytidylate deaminase)
- SPOM_SPAC3H5.11 (NAD/NADH kinase)
- guk1 (guanylate kinase)
- gua1 (IMP dehydrogenase Gua1)
- grs1 (glycine--tRNA (Gly) ligase Grs1)
- atp18 (F0-ATPase subunit J)
- qns1 (glutamine-dependent NAD(+) synthetase)
- ura4 (orotidine 5'-phosphate decarboxylase Ura4)
- ade1 (phosphoribosylamine-glycine ligase/phosphoribosylformylglycinamidine cyclo-ligase)
- pnc1 (nicotinamidase Pnc1)
- atp7 (F0-ATPase subunit D)
- SPOM_SPAC1B3.01C (uracil phosphoribosyltransferase)
- urh1 (uridine ribohydrolase)
- ade4 (amidophosphoribosyltransferase Ade4)
- dut1 (deoxyuridine 5'-triphosphate nucleotidohydrolase)
- atp4 (F0-ATPase subunit atp4)
- cts1 (CTP synthase Cts1)
- atp9 (ATP synthase F0 subunit 9)
- atp1 (F1F0 ATP synthase subunit alpha)
- urh2 (uridine ribohydrolase)
- atp19 (F0-ATPase subunit K)
- apt1 (adenine phosphoribosyltransferase)
- ade10 (bifunctional IMP cyclohydrolase/phosphoribosylaminoimidazolecarboxamideformyltransferase)
- fmn1 (riboflavin kinase Fmn1)
- atp16 (F1-ATPase delta subunit atp16)
- pos5 (NADH kinase Pos5)
